Organism: Homo sapiens
Source: DrugCentral

Targets (8):
- ALOX15 (arachidonate 15-lipoxygenase): pIC50 6.4; enzyme
- ALOX5 (arachidonate 5-lipoxygenase): inhibitor; mechanism of action; pIC50 6.52; enzyme
- ALOX5AP (arachidonate 5-lipoxygenase activating protein): pIC50 5.66; cytosolic other
- CYSLTR2 (cysteinyl leukotriene receptor 2): pIC50 5.824; gpcr
- EPHX2 (epoxide hydrolase 2): pIC50 6.23; enzyme
- LTA4H (leukotriene A4 hydrolase): pIC50 6.071; enzyme
- LTB4R (leukotriene B4 receptor): pIC50 6.38; gpcr
- PTGES (prostaglandin E synthase): pIC50 6.22; enzyme

Compound: zileuton
